Organism: Xenopus tropicalis
Source: Gene Ontology annotations
Aspect: molecular function
Evidence codes: IBA biological aspect of ancestor; IEA electronic annotation

Genes annotated directly: enables, IEA; IBA (4):
cat, cat.2, cat.3, LOC100494804

GO term: catalase activity
Catalysis of the reaction: 2 H2O2 = O2 + 2 H2O.
Identifier: GO:0004096
Synonyms: catalase reaction
Parent terms: is a peroxidase activity
